Organism: Homo sapiens
Source: Enrichr library PFOCR Pathways 2023
Set type: genes read from a pathway figure of a published paper
Resource: https://pfocr.wikipathways.org/

Genes (17):
ACTB, ACTG1, ALDOA, CD59, CD59B, CNR2, DDX5, HES6, HNRNPC, HSPA8, HSPA9, KHSRP, KRT10, MSH3, RPSA, SEPTIN2, YWHAG

Gene set: PMC6515079 F9
Study: PMC6515079
